Organism: Mus musculus
Source: Mouse Genome Informatics, Mammalian Phenotype annotations of single-gene genotypes
Further genes annotated only to more specific terms: 302

Genes whose perturbation gives this phenotype (27):
- Nrg1 (neuregulin 1): Nrg1<tm1Cbm>/Nrg1<tm1Cbm> PMID:7477375; Nrg1<tm1Lwr>/Nrg1<tm1Lwr> PMID:10707974; Nrg1<tm2Cbm>/Nrg1<tm2Cbm> PMID:7477375
- Sall3 (spalt like transcription factor 3): Sall3<tm1Apm>/Sall3<tm1Apm> PMID:15282310
- Chd7 (chromodomain helicase DNA binding protein 7): Chd7<Gt(XK403)Byg>/Chd7<+> PMID:19855134
- Cln8 (CLN8 transmembrane ER and ERGIC protein): Cln8<mnd>/Cln8<mnd> PMID:3783318
- Tubb3 (tubulin, beta 3 class III): Tubb3<tm1.1Ece>/Tubb3<tm1.1Ece> PMID:20074521
- Phox2b (paired-like homeobox 2b): Phox2b<tm1Jbr>/Phox2b<tm1Jbr> PMID:10704382
- Hoxa1 (homeobox A1): Hoxa1<tm1Ipc>/Hoxa1<tm1Ipc> PMID:1680563; Hoxa1<tm1Mrc>/Hoxa1<tm1Mrc> PMID:1346922; Hoxa1<tm1Rez>/Hoxa1<tm1Rez> PMID:15367676
- Nrp1 (neuropilin 1): Nrp1<tm1Ddg>/Nrp1<tm1Ddg> PMID:12852851
- Tbx1 (T-box 1): Tbx1<tm1Bld>/Tbx1<tm1Bld> PMID:11971873
- Erbb2 (erb-b2 receptor tyrosine kinase 2): Erbb2<tm1Haus>/Erbb2<tm1Haus> PMID:7477377
- m6Sapc: m6Sapc/m6Sapc PMID:16354937
- En1 (engrailed 1): En1<tm1Alj>/En1<tm1Alj> PMID:7925010
- Lmo4 (LIM domain only 4): Lmo4<tm2Sho>/Lmo4<tm2Sho> PMID:14966286
- Egr2 (early growth response 2): Egr2<tm1Grid>/Egr2<tm1Grid> PMID:8224839; Egr2<tm1Pch>/Egr2<tm1Pch> PMID:7903221
- Neurog1 (neurogenin 1): Neurog1<tm1And>/Neurog1<tm1And> PMID:9539122
- Fbln1 (fibulin 1): Fbln1<Gt(XST011)Byg>/Fbln1<Gt(XST011)Byg> PMID:18538758
- Plxna4 (plexin A4): Plxna4<tm1Hfu>/Plxna4<+> PMID:15814794
- Arb2a (ARB2 cotranscriptional regulator A): Arb2a<Tg(Tyr)TpNpin>/Arb2a<Tg(Tyr)TpNpin> PMID:29311329
- Nr6a1 (nuclear receptor subfamily 6, group A, member 1): Nr6a1<tm1Coo>/Nr6a1<tm1Coo> PMID:16530751
- Erbb3 (erb-b2 receptor tyrosine kinase 3): Erbb3<tm1Cbm>/Erbb3<tm1Cbm> PMID:9338783; Erbb3<tm2Cbm>/Erbb3<tm2Cbm> PMID:9338783
- Vegfa (vascular endothelial growth factor A): Vegfa<tm2Pec>/Vegfa<tm2Pec> PMID:11381259
- Smad1 (SMAD family member 1): Smad1<tm1Rjle>/Smad1<+> PMID:15899870
- Tfap2a (transcription factor AP-2, alpha): Tfap2a<tm1Will>/Tfap2a<tm1Will> PMID:8622766
- Aldh1a2 (aldehyde dehydrogenase family 1, subfamily A2): Aldh1a2<tm1Dll>/Aldh1a2<tm1Ipc> PMID:12563036
- Erbb4 (erb-b2 receptor tyrosine kinase 4): Erbb4<tm1Grl>/Erbb4<tm1Grl> PMID:7477376
- Arhgap35 (Rho GTPase activating protein 35): Arhgap35<tm1Jset>/Arhgap35<tm1Jset> PMID:11283609
- Vcl (vinculin): Vcl<tm1Eda>/Vcl<tm1Eda> PMID:9486805

Phenotype: abnormal cranial nerve morphology
any structural anomaly of any of the twelve nerves that emerge from the cranium as opposed to the spinal nerves
Identifier: MP:0001056
Parent terms: is a abnormal somatic nervous system morphology
Child terms with annotated genes: abnormal oculomotor nerve morphology (16); abnormal trochlear nerve morphology (9); abnormal trigeminal nerve morphology (53); abnormal abducens nerve morphology (5); abnormal facial nerve morphology (34); abnormal vestibulocochlear nerve morphology (24); abnormal glossopharyngeal nerve morphology (23); abnormal vagus nerve morphology (32); abnormal accessory nerve morphology (4); abnormal hypoglossal nerve morphology (50); abnormal optic nerve morphology (189); abnormal olfactory nerve morphology (18)
